# phosphatidylinositol-3-phosphate biosynthetic process

Organism: Mus musculus
Source: Gene Ontology annotations
Aspect: biological process
Evidence codes: IBA biological aspect of ancestor; IDA direct assay; IEA electronic annotation; IGI genetic interaction; IMP mutant phenotype; ISO sequence orthology

The chemical reactions and pathways resulting in the formation of phosphatidylinositol-3-phosphate, a phosphatidylinositol monophosphate carrying the phosphate group at the 3-position.

Genes annotated directly (9):
- Uvrag (UV radiation resistance associated gene): acts upstream of or within, IDA (occurs in chondrocyte) PMID:28872463 | involved in, IBA; IEA; ISO
- Pik3c2g (phosphatidylinositol-4-phosphate 3-kinase catalytic subunit type 2 gamma): involved in, IDA PMID:9514948; IBA; ISO
- Gusb (glucuronidase, beta): acts upstream of or within, IMP (occurs in chondrocyte) PMID:28872463
- Pik3c2b (phosphatidylinositol-4-phosphate 3-kinase catalytic subunit type 2 beta): acts upstream of or within, IGI with Pik3c2a PMID:24098492 | involved in, IBA
- Pik3r4 (phosphoinositide-3-kinase regulatory subunit 4): involved in, IEA; ISO
- Atg14 (autophagy related 14): involved in, IEA; ISO
- Pik3c2a (phosphatidylinositol-4-phosphate 3-kinase catalytic subunit type 2 alpha): acts upstream of or within, IGI with Pik3c2b PMID:24098492 | involved in, IBA
- Pik3c3 (phosphatidylinositol 3-kinase catalytic subunit type 3): acts upstream of or within, IMP PMID:24098492 | involved in, IBA; IEA; ISO
- Becn1 (beclin 1, autophagy related): acts upstream of or within, IDA (occurs in endosome) PMID:28872463 | involved in, IEA; ISO

Genes annotated directly: involved in, IEA (7):
Fig4, Inpp4a, Inpp5e, Inpp4b, Ptprq, Pik3r1, Atm

Genes annotated directly: involved in, IBA (4):
Pik3cd Pik3cg Pik3ca Pik3cb

Identifier: GO:0036092
Synonyms: phosphatidylinositol-3-phosphate anabolism; phosphatidylinositol-3-phosphate biosynthesis; phosphatidylinositol-3-phosphate formation; phosphatidylinositol-3-phosphate synthesis; PI(3)P biosynthesis; PtdIns3P biosynthesis
Parent terms: is a phosphatidylinositol phosphate biosynthetic process
